MSS51 (Saccharomyces cerevisiae): relations recorded in curated interaction databases

MSS51 interacts with ACO1 (BioGRID) [PMID 27030670]; ATP5 (BioGRID) [PMID 27030670]; CCR4 (BioGRID) [PMID 29158339]; CLN2 (IntAct) [PMID 16429126]; COA1 (IntAct/BioGRID) [PMID 17882259, 17882260, 20876281, 21470975, 23979592, 27030670]; COA3 (IntAct/BioGRID) [PMID 20876281, 21068384, 21470975, 23979592, 24942160, 27030670]; COX14 (IntAct/BioGRID) [PMID 15306853, 17882260, 19710419, 19858289, 20807763, 20876281 and 1 more]; COX4 (BioGRID) [PMID 20807763]; COX5A (BioGRID) [PMID 27030670]; ENO1 (IntAct) [PMID 16429126]; LSP1 (IntAct/BioGRID) [PMID 16554755]; MLC1 (IntAct/BioGRID) [PMID 16554755]; MRPL36 (BioGRID) [PMID 19858289]; PDB1 (IntAct) [PMID 16429126]; PDX1 (IntAct) [PMID 16429126]; SSA1 (IntAct) [PMID 19536198]; SSA2 (IntAct) [PMID 19536198].
MSS51 is in a complex with COA3 (IntAct) [PMID 14681455, 21068384]; COX14 (IntAct) [PMID 14681455, 21068384].